# CP21R7

Organism: Homo sapiens
Source: Probes & Drugs

Targets (6):
- PRKCG (protein kinase C gamma): biochemical pActivity 5.5
- PRKCB (protein kinase C beta): biochemical pActivity 5.49
- GSK3A (glycogen synthase kinase 3 alpha): inhibitor; biochemical pActivity 7.63
- GSK3B (glycogen synthase kinase 3 beta): inhibitor; biochemical pActivity 7.49
- CDC42 (cell division cycle 42): inhibitor; biochemical pActivity 5.92
- PRKCA (protein kinase C alpha): biochemical pActivity 5.72
